Organism: Xenopus tropicalis
Source: Alliance of Genome Resources disease annotations
Evidence codes: IEA electronic annotation

Associated genes (14):
- birc5 (baculoviral IAP repeat containing 5): marker via orthology, IEA based on BIRC5 (Hsa)
- ca9 (carbonic anhydrase IX): marker via orthology, IEA based on CA9 (Hsa)
- cdc25b (cell division cycle 25B): marker via orthology, IEA based on CDC25B (Hsa)
- cdc25c (cell division cycle 25C): marker via orthology, IEA based on CDC25C (Hsa)
- jup (junction plakoglobin): marker via orthology, IEA based on JUP (Hsa)
- kras (KRAS proto-oncogene, GTPase): implicated via orthology, IEA based on KRAS (Hsa)
- LOC101731804 (collagenase 3-like): marker via orthology, IEA based on MMP7 (Hsa)
- LOC116408605 (interstitial collagenase-like): marker via orthology, IEA based on MMP7 (Hsa)
- LOC116408897 (collagenase 3-like): marker via orthology, IEA based on MMP7 (Hsa)
- LOC116408899 (collagenase 3-like): marker via orthology, IEA based on MMP7 (Hsa)
- mmp7 (matrix metallopeptidase 7): marker via orthology, IEA based on MMP7 (Hsa)
- ptk2 (protein tyrosine kinase 2): marker via orthology, IEA based on PTK2 (Hsa)
- skp2 (S-phase kinase-associated protein 2, E3 ubiquitin protein ligase): marker via orthology, IEA based on SKP2 (Hsa)
- tff3 (trefoil factor 3, gene 1): marker via orthology, IEA based on TFF1 (Hsa)

Disease: endometrial hyperplasia
An uterine benign neoplasm that is characterized by excessive proliferation of the cells of the endometrium.
Identifier: DOID:0080365
Synonyms: endometrial hyperplasias
Parent terms: is a uterine benign neoplasm; is a endometrial disease
